Gene set: PMC9675452-jciinsight-7-162101-s237.xlsx-DEGs-Hs Hipp Rh AF Term-v-Pre Up
Species: Homo sapiens
Database: Enrichr library Rummagene signatures
Study: PMC9675452
Set type: gene sets mined from supplementary tables of open-access papers
Resource: https://rummagene.com/

Labelled up (27):
ALDOA, ANXA11, APOL1, APOL2, B2M, BHLHE40, CA2, CSRP1, ELL2, EPAS1, ERBB3, ETS2, FAM162A, GSN, IQSEC1, ITPK1, MAL, MT3, PARP3, RRBP1, STAT6, TACC1, TMEM184B, TNS3, TPCN1,
VAMP8, ZBTB7B
